GO term: anterior/posterior pattern specification
Species: Xenopus tropicalis
Database: Gene Ontology annotations
Description: The regionalization process in which specific areas of cell differentiation are determined along the anterior-posterior axis. The anterior-posterior axis is defined by a line that runs from the head or mouth of an organism to the tail or opposite end of the organism.
Identifier: GO:0009952
Parent terms: is a regionalization
Child terms with annotated genes: somitogenesis (11); anterior/posterior axis specification (18); rostrocaudal neural tube patterning (3)
Aspect: biological process
Evidence codes: IBA biological aspect of ancestor; IDA direct assay; IEA electronic annotation; IMP mutant phenotype; ISS sequence or structural similarity

Genes annotated directly (3):
- ptprk (protein tyrosine phosphatase receptor type K): acts upstream of or within, IDA PMID:31934854; IMP PMID:31934854
- wnt8a (Wnt family member 8A): acts upstream of or within, IMP PMID:31934854
- znrf3 (zinc and ring finger 3): acts upstream of or within, IMP PMID:31934854

Genes annotated directly: acts upstream of or within, ISS (6):
crx gdf3 hhex nlk.2 nr6a1 tbx6

Genes annotated directly: acts upstream of or within, IEA (4):
celsr1, dll3, celsr2, notch3

Genes annotated directly: involved in, IBA (35):
bhlhe40, bhlhe41, dlst, esr-5, helt, hes1, hes2, hes3, hes4, hes5, hes5.10, hes5.2, hes5.4, hes5.8, hes6, hes6.2, hes7.2, hey2, hoxa3, hoxa4, hoxa5, hoxa6, hoxa7, hoxa9, hoxb3,
hoxb4, hoxb5, hoxb9, hoxc3, hoxc5, hoxc6, hoxd3, hoxd4, hoxd9, ventx2

Further genes annotated to more specific terms (28):
cdx1 cdx2 cdx4 cer1 dvl2 foxb1 hes7 irx1 lefty1 mesp2 mespa mespb nkd1 padi2 pld6 ppp2r3a prickle1 pum1 reep4 ripply3 tbx18 tbxt tbxt.2 tdrd1 tdrd5
tdrd6 tdrd7 tdrkh
